Disease: focal segmental glomerulosclerosis 5
Species: Rattus norvegicus
Database: Rat Genome Database disease ontology annotations
Description: A focal segmental glomerulosclerosis that has material basis in an autosomal dominant mutation of the INF2 gene on chromosome 14q32.33.
Identifier: DOID:0111130
Synonyms: FSGS5
Parent terms: is a autosomal dominant disease; is a focal segmental glomerulosclerosis
Evidence codes: ISO sequence orthology

Genes annotated directly (1):
- Inf2 (inverted formin 2): ISO from CTD; ISO from OMIM; ISO from ClinVar PMID:17576681
